DisGeNET Gene-Disease Associations
Organism: Homo sapiens
Source: Harmonizome
Gene-disease associations sourced from curated repositories, GWAS catalogues, animal models and the scientific literature

COL11A1, COL2A1, HAPLN1, PAX6, VCAN, WT1 (Hyaloideoretinal Degeneration Of Wagner)
COL11A1, COL2A1, KCNJ13 (Vitreous Degeneration)
KCNA1, KCNQ2, KCNQ3, KCNQ5, MC3R, PRRT2 (Benign Neonatal Epilepsy)
P2RX2, P2RX3, SLC6A3 (Heroin Withdrawal)
AGTR1, SLC6A2 (Reflex Bradycardia)
ARSD, CCN1, GATA4, NKX2-5, NTF3 (Coronary Sinus Defect)
CAPN5 (Large Hyperpigmented Retinal Spots)
CSH1, CSH2, ERCC8, HSPA9 (Fracture Infection)
CLCN7, KIF1B, SNX10, TCIRG1, TNFSF11 (Opsoclonus; Spontaneous, non-rhythmic, multi-directional, chaotic movements of the eyes, giving the appearance of agitation. There may be bursts of conjugate movement of the eyes in varying directions and of varying amplitude. (Human Phenotype Ontology, HP_0010543))
MAP2K2, NF1, SPRED1 (Cafe-Au-Lait Macules With Pulmonary Stenosis)
ALK, DCTN1, IL1B (Prostate Stromal Proliferation Of Uncertain Malignant Potential)
CD274, CRYGD, NOS1, NOS2, SNAI2 (Poorly Cohesive Carcinoma)
AKT1 (Mandibular Hyperostosis; Hyperostosis (bony overgrowth) of the mandible. (Human Phenotype Ontology, HP_0004472))
TNF (Measles With Complication)
CHRNG, MYH3, PSD3 (Pterygium, Antecubital)
BRAF, EWSR1, FGFR1, PATZ1 (Glioneuronal Tumor)
BSG (Thoracic Aortic Ectasia)
POLG (Refractory Occipital Lobe Epilepsy)
CYBB, IL2RG (Varicella, Severe Recurrent)
ADGRE2, TCN2 (Dermodistortive Urticaria)
CD274, PDCD1, PDCD1LG2, TNF (Locally Advanced Squamous Cell Carcinoma Of The Skin)
NR3C2 (Moderate Depression)
TP53 (Familial Multiple Myeloma)
INS (Mptp-Induced Degeneration Of The Striatum)
CCR2, CXCR1, HLA-B, IL37, S100A8, TGFB2 (Anterior Uveitis Idiopathic)
FLCN (Familial Multiple Trichodiscomas)
BRAF, IDH1, KRT75, PNKP (Pilocytic Astrocytoma Of Cerebellum)
KMT2A (Elbow Hypertrichosis)
CD209, MMP7 (Cavitation Of Lung)
IFNG, MBL2, POMC, TOLLIP (Legionella Pneumophila Pneumonia)
